Organism: Mus musculus
Source: miEAA, miRPathDB GO Biological process mature

microRNAs (7):
- mmu-miR-1936
- mmu-miR-186-5p
- mmu-miR-697
- mmu-miR-5110
- mmu-miR-151-5p
- mmu-miR-142a-5p
- mmu-miR-3074-2-3p

microRNA set: cell death in response to oxidative stress
